Breast BT-549 BTO:0002548 BT549 NCI60
Homo sapiens, Enrichr library ProteomicsDB 2020

Set type: proteins with high abundance in a cell line or tissue by mass spectrometry
Resource: https://www.proteomicsdb.org/

Genes (171):
ADAT1, AHDC1, AHSG, AMMECR1, ANAPC13, ANLN, ANTXR2, APLP2, ARHGAP21, ARHGAP39, ATG7, BARD1, BCAR3, BCOR, BMP2K, C9orf40, CAPZA1, CASZ1, CBFA2T2, CBR3, CD320, CD99L2, CDC25B, CDC42EP1, CDCA2,
CDK4, CDKN2C, CFL1, CKS1B, CLEC3B, CNN3, COL12A1, COL4A1, COL5A1, COL5A2, CRIM1, CSPP1, CSTB, CTSL, CUTA, DDAH2, DDHD2, DNAJB4, DPYSL2, DPYSL4, E2F3, EIF4EBP1, EIF5A, EMC9, EPC1,
EPG5, EVI5, FAAP100, FBLN2, FBXO11, FCER1G, FKBP1A, FLCN, FRMD4A, FSTL1, GDF15, GTF2IRD1, HERC4, HGFAC, HINT1, HMGB1, HNRNPA1, HOMER3, IFITM3, IFNGR1, IL6ST, ITGB8, ITM2B, JUN, KDM6A,
KIF20A, LAMB1, LAMC1, LATS1, LGALS1, LMTK2, LOX, LOXL2, LRP10, LYST, MANSC1, MARCKS, MDK, MYL6, NAMPT, NAV1, NCAPH2, NCOA4, NDEL1, NFIX, NNMT, NUDCD1, OPTN, P3H2, PBK,
PDE1C, PDLIM5, PDYN, PFN1, PHF12, PHF21A, PLAU, PLIN3, PLXNA2, PMS2P11, POLI, PPP2R2A, PRSS23, RALGPS2, REST, RGL2, RILPL1, SAMD4A, SARS1, SCAND1, SDCBP, SENP6, SERINC1, SHB, SHC1,
SLC38A2, SMAD5, SMG1, SNX14, SNX16, SOD2, SORBS3, SPA17, SQSTM1, SREBF2, STAM, STMN1, STMN2, SYNC, TAGLN, TAGLN2, TAX1BP3, TBC1D2, TBX3, TCEAL1, TFAP2A, TMEM59, TMSB10, TMSB4X, TNRC18,
TNRC6C, TPCN1, TPRG1L, TRERF1, TRIP6, TRPS1, TTC21B, TUBB3, TUFT1, TXNDC17, UAP1, UBXN2B, UGCG, USP40, VCP, VHL, WDR47, YBX1, YWHAZ, ZBTB2, ZEB1
